Disease: immunodeficiency 49
Species: Homo sapiens
Database: Rat Genome Database disease ontology annotations
Description: A T cell deficiency characterized by T cell lymphopenia, low T-cell receptor excision circles, impaired T-cell proliferative responses, dysmorphic facial features, hypotonia and severe global developmental delay that has material basis in heterozygous mutation in the BCL11B gene on chromosome 14q32.2.
Identifier: DOID:0111979
Synonyms: IMD49; SCID, T CELL-NEGATIVE, B CELL-POSITIVE, NK CELL-POSITIVE, WITH INTELLECTUAL DISABILITY, SPASTICITY, AND CRANIOFACIAL ABNORMALITIES; severe combined immunodeficiency 49; severe combined immunodeficiency, T-cell-negative, B-cell-positive, NK-cell-positive, with intellectual disability, spasticity, and craniofacial abnormalities
Parent terms: is a autosomal dominant disease; is a T cell deficiency; is a severe combined immunodeficiency
Evidence codes: IAGP association of genotype and phenotype

Genes annotated directly (1):
- BCL11B (BCL11 transcription factor B): IAGP from ClinVar; IAGP from OMIM; IAGP from ClinVar PMID:25741868; 1 more
